Organism: Mus musculus
Source: ChIP-Atlas target genes
Method: ChIP-seq peaks within 1 kb of the transcription start site, averaged over public experiments; at most 1,000 genes are listed

Genes ranked by mean peak score (1000):
Tes, Harbi1, Atg13, Mef2a, Pop7, Pcnp, Slx4ip, Mkks, Cenpu, Cacna1c, Macrod2, Kcnh2, Clic5, Mrpl54, Mlana, Golga7, Atxn2l, Pold3, Vps51, Zcwpw2, Azi2, Polr1f, Ccng2, Usf3, Ephb4,
Pxk, Mmachc, Ccdc163, Camk2a, Abraxas2, Spag9, Ccni, 2010109A12Rik, Rsbn1, Sh3rf2, Rpl37, Apmap, Scai, Gse1, Phf14, Aplf, Lrr1, Coxfa4, Mynn, Zc3h8, Zc3h6, Dhrs13, Cyp51, Wdr24, Akt2,
Ten1, Acox1, Supt5, Gaa, Ist1, Unc119b, Akap9, Taf9, Rad17, Ak6, Tsc1, Trafd1, Zfp142, Bcs1l, Mybphl, Abhd18, Zfp335, Armc8, Ppp1r16a, Zfat, Myo9b, Haus8, Lrig1, Gabarap, Tsc22d1,
Sh3kbp1, 3110040N11Rik, Aacs, Aldh3a2, Slc39a9, Erh, Pkp4, Timm22, Atxn7l2, Lrp6, Sco2, Entpd4b, Entpd4, Slc35b4, Mrps16, Hps5, Gtf2h1, Pafah2, Ndufb6, Smim5, Stox2, Nudt15, Ufl1, Chrac1, Tedc1,
Rcan1, Neurl4, 2810408A11Rik, Ccdc148, Pabpc1, Mims2, Retn, Kmt2a, Rad51ap1, Ferry3, Myh6, AW209491, Tfpi, Adcy6, Crebl2, Mrpl34, Abhd8, Ptpn14, Rgcc, Cmss1, Pitrm1, Echdc3, Ints13, Fgfr1op2, Ccne2,
Rnps1, Slc25a29, Nup85, Cltc, Borcs5, Nek9, H3f3b, Eogt, Smarcd1, Arhgap12, Cops7a, Spryd3, Cuedc2, Tom1, Nup93, 6430548M08Rik, Tas1r1, Nol9, Map9, Optn, Nuak1, Specc1, Ptk2, Sema6c, Sertad4,
Snip1, Dnali1, Tcf3, Herpud2, Kif3b, Brpf1, Slc38a10, Wdr3, Akap13, Clk4, BC049762, Shoc2, Bbip1, Ubp1, Slc25a23, Exoc2, Vav2, Tyw5, Maip1, Cdk5rap2, Zmat5, Uqcr10, Slc5a6, Atraid, Hspb7,
Cutc, Cox15, Sh3bp5, Sspn, Lrrc39, Faf1, Zdhhc13, Pde12, Lnpep, Ppil4, Ddx5, Cep95, Ppig, Rab34, H2-Q10, Gpatch8, Rpl41, Eif5a, Ccdc142, Il11ra1, Dhrs9, Dyrk2, Polr3f, Dzank1, Eftud2,
Dnaaf19, Exoc5, Ap5m1, Wwp1, Asmt, Chordc1, Mapk6, Prkar1b, Dnaaf5, Dock9, Cc2d1a, Brme1, Atg16l2, Mxd4, Dcaf11, Zkscan17, Rbsn, Arf6, Snap47, Jmjd4, Sp4, Herpud1, Setd7, Rhbdf2, Nudt13,
Ttc14, Ankrd1, Gorasp2, Dnajb5, Vps37c, Trib1, Pabir1, Atp5mc1, Med11, Kif1b, Fbxw7, Cfap97, Actl6a, Slc35e2, Ric8b, Lif, Gne, Pcyt1a, Rab43, Acbd3, Ablim1, Zfp219, Txndc11, Oasl1, Dcaf15,
Slc10a6, Tpk1, Ssbp2, Ino80e, Hirip3, Kdm4b, Fmn1, Rnf113a2, Rex1bd, Asah1, Retreg1, Arid5a, Itgb3bp, Efcab7, U2surp, Ndel1, Mllt1, Tbc1d14, Nudcd3, Phf8, Mon1b, Ythdf3, Selenbp1, Pnp, Sfswap,
Tex2, Fbrs, Get1, Mtmr6, Rheb, Mllt10, Tbck, Aimp1, Sorbs1, BC029722, Cyb5r3, Tinf2, Tmbim1, Dtd1, Urgcp, Vps26c, Sesn1, Vcf1, Mtnap1, Zhx2, Frat1, Cstdc2, Nprl3, Pigo, Setd1a,
Pdap1, Bud31, Ppp1r3b, Ccdc88a, Nus1, Spink4, Psmd5, Uqcrq, Ccn4, Ap1g1, Pik3cb, Ano10, Zzef1, Uck2, Mlec, Cyb5d2, Hsbp1, Cdk12, Slc35b1, Cetn3, Mtdh, Rab6a, Rbm12, Nup133, Cpne1,
Ube3b, Kctd10, Mob3a, Izumo4, Hipk1, Cwc22, Timm21, Fbxo15, Radil, Ficd, Lrrtm2, Chaf1b, Tmem167b, Mybl1, Rin1, Rpusd2, Trp53rka, Fsd2, Rev1, Slc35a5, Atg3, Rbm39, Kctd20, Rbx1, Chmp4b,
Lctl, Psph, Cct6a, Gcc2, Thoc6, Hcfc1r1, Xrn1, Nbeal1, Usp6nl, Eif2s1, Atp6v1d, Ccdc71l, Atp9b, Hinfp, Elac1, Rundc1, Ptges3l, Kpna3, Zfp707, Tmcc3, Efnb3, Meis2, Pyroxd1, Txnl4b, Dhx38,
2010315B03Rik, Perp, Spata21, Rmnd5a, Acbd5, Ints15, Trip12, Rpl27, Polr2b, Noa1, Fbxo36, C2cd2, Smap2, Ctnna3, Brms1, Gtf3c4, Ddx31, Gipc1, Zfp1, Rap2a, Dgkz, Ciao3, Megf9, Zhx1, Rab5b,
Coq5, Cep83, Btbd6, Hps6, Nme1, Med6, Sh3glb1, Snta1, Rexo2, Dgcr8, Ap1ar, Pusl1, Acap3, Lyrm4, Fars2, Cops3, Zfp444, Psmd4, Mrtfb, Wbp4, Elf1, Gm3646, Hsph1, Gid4, Ccna2,
Tango2, Pdhb, Lonp2, Dnajc21, Pkd2l2, Rmp64, Eed, Pank2, Ptpn2, Btbd9, Cacnb2, Atp6v1f, Vps8, Abra, Ptpre, Spty2d1, Osbpl8, Nap1l1, Ubl3, Pja2, Zc2hc1a, Tpr, Odr4, Kazn, Tm9sf1,
Anapc11, Alyref, Duoxa2, Duox2, Zfp451, Mfsd8, Ppp1r10, Mrps18b, Zmat2, Clasp1, Naa30, Ppm1l, Wdpcp, Mdh1, Glce, Cacybp, Cdc34, Zfp664, Ccdc92, Fbxw9, Scyl3, Trib2, Tpp2, Rsrc1, Dtwd2,
Trim59, Ppp1ccb, Ppp1cc, Ece1, Ddx20, Guk1, Qtman, Afg1l, Saraf, Api5, Esyt2, Zxdc, Cep164, Tbx3, Sf3b5, Lrrc57, Kat6b, Haus2, Traf3ip2, Eif4a1, Kdm5c, Serpinb8, Tfeb, Atp2a2, Rsrp1,
Polr1g, Atp5mj, Ppp1r12b, Cdadc1, Zfp473, Vrk3, Psap, Wdr7, Sdad1, Tmem65, Ubtd2, Rnf24, D5Ertd579e, Pkm, Mcoln1, Dctn6, Zmym6, Ulk3, Dnajb12, Ppp1r13b, Pdia5, Popdc2, Rd3, Zfp41, Trappc2b,
Dclre1b, Ap4b1, Sac3d1, Irs2, Fitm1, Tmem63a, Lrp10, Abcf2, Ptprf, Marchf6, Lima1, Ggct, Wdr45b, Phf5a, Aco2, Smg7, Thoc1, Mtnr1a, Hbegf, Rnf14, Mapkapk5, Cyth1, Lrif1, Ppp1r13l, Eif2s2,
Adnp, Dgka, Ak3, Zfp687, Lsm14b, Evi5l, Upf2, Zfp560, Tbccd1, Dnajb11, Speg, Zfp607b, Stx5a, Cdc14b, Zfp706, Fbxo11, C87436, Gabarapl2, Nr3c1, Prdm4, Sirt6, Mrps7, Gga3, Rabggta, Slc72a1,
Tmem170b, Erc1, Scn2a, Kdm3a, Aph1b, Bzw1, Arhgap19, Vps36, Nabp2, Katnal1, Hipk3, Ctcf, Colgalt1, Pih1d2, Nkapd1, Pds5b, Usp37, Cnot9, Tprkb, Nat8f1, Smim14, Camk2d, Ranbp2, Slc9a1, 3425401B19Rik,
Shb, Slc3a2, Nwd1, Ubxn6, Zfp655, Noct, Lnx1, Pierce2, Ccpg1, Cab39l, Smim13, Ssu72, Rpl22, Ankrd24, Herc3, Kif15, Armh3, 1110059G10Rik, Maco1, Trappc11, Rwdd4a, Dynlt4, Schip1, Btbd19, Snd1,
Wdhd1, Socs4, Mlf2, Resf1, Kdm5a, Pfkm, Hnrnph1, Yif1b, Tmem170, Psip1, Oga, Ascl1, Tex54, Gcfc2, Ints10, Cdk20, Rangap1, Map2k4, Trip13, Brd9, Esco1, Wdr53, Fbxo45, Zfp36l2, Naa15,
Ube2s, Tmem242, Glcci1, Htra2, Ascc3, Eif3d, Tdp1, Btbd10, Cyb561, Nfx1, Alkbh3, Erlin2, Rps26, Lgr4, Tsn, Tlk2, Smim10l1, Stam, Pcbp1, Ndc1, Fmc1, Cth, Matcap2, Miga2, Usp12,
Glis1, Nckap1, Tom1l2, Drc3, Cdc6, Pcid2, Cul4a, Tnks, Ppfibp1, Trappc10, Heatr1, Sdf4, Commd5, B3galt6, Slf2, Ajuba, Tor1aip2, Tor1aip1, Mrps28, Tuba1a, U2af2, Rbm25, Abhd11, Rwdd1, Anks3,
Dnaaf8, Srcap, AW549877, Polr1has, Polr1h, Proser1, Nhlrc3, Ube3c, Rab5if, Pafah1b3, Ep400, Abcb8, Frat2, Atf3, Cit, Arid1a, Pdpk1, Rbm48, Pex1, Supt7l, Slc4a1ap, Peak1, Mtch1, Hmg20a, Cct4,
Rps23, Cyp1b1, Scpep1, Yod1, Ccdc63, Oxsm, Kras, Ppme1, C2cd3, Ext1, AI413582, Gpd1l, Uros, Bccip, Hjurp, A730008H23Rik, Nipsnap2, Kiz, Tmem41b, Dync1i2, Pias2, Tbc1d2, Tmcc1, Tfdp2, Fxr1,
Ninj2, Gnpda1, Ank, Mvk, Mmab, Churc1, Golph3, Virma, Myl2, Ogdh, Hibadh, Zcchc7, Stx16, Plac8l1, Lyrm9, Fzd7, Abca8b, Ube2d2a, Hmgn2, Supt20, Kmt2b, Cul2, Cactin, Mettl25, Ccn1,
Ccdc59, Pcm1, Ap1m1, Cpeb2, Stat3, Mphosph10, Mcee, Ift70b, Ttll11, Npc1, Vti1b, Senp1, Pole4, Ap5z1, Unc45b, Tab1, Atp6v0d1, Ngly1, Trim37, Rpl3, Ncbp3, Got1, Cdkn1b, Sart3, Iscu,
Vrk1, Tgfa, Scoc, Zfp408, Amz2, Stom, Med1, Ube2n, Zfp959, Nol8, Cenpp, Wdr75, Hsd11b2, Gsk3a, Borcs7, Dennd4b, Stk25, Snap23, Polr3h, Coq9, Ciapin1, Gpr155, Hapstr1, Sash1, Bcl2l11,
Zbtb10, Pdzd8, Ifitm10, B3gat3, Git2, Ercc6l2, Rab33b, Ndufa5, Asb15, Mthfr, Clcn6, Srsf1, Uqcc6, Sox12, Zc3h15, Zfp87, Orai1, Vapa, Dnajb9, Tpd52l2, Pdk2, Tiparp, Ndufv1, Dennd5b, Opa3,
Sgf29, Cc2d1b, Mfn2, Dclk1, Elf2, Celf1, Spata1, Gng5, Mycbp2, Tarbp2, Snx15, Ndufb5, Mrpl47, Entpd6, Spcs3, Mcm7, Hes6, Ap4m1, Uap1, M6pr, Scarb2, Efcab11, Mterf1a, Arnt, Stx6,
Ankrd9, Rad23a, Psmd1, Rbm6, Smc4, Ift80, Sprr1a, Plpp6, Pim1, Spata6l, Cdr2l, Exoc6, Taf6, Snx1, Cnpy4, Kctd9, Cdca2, Cdkn2a, St3gal1, Pcnt, Igf2bp3, Jazf1, Ddx52, Uspl1, Prmt5,
Tmem64, Pxmp4, Hand2, Farp2, Stk32c, Lrrc27, Iqch, Aagab, Ppip5k2, Me2, Gin1, Oas3, Nrbp1, Ddr1, Mrpl16, Rce1, Pet117, Kat14, Ing4, Vamp3, Ppib, Gspt1, Slc9d1, Ing3, Dcun1d2,
Akap10, Rnf214, Pcsk7, Jmjd1c, Sort1, Rbl1, Bicdl1, Eri3, Eif1ad, Banf1, Tjp2, Psmb2, Psmb5, Prpsap1, Plch1, Ntn4, Afdn, Ehbp1l1, Styx, Elmod2, Nek11, Aste1, Anxa5, 1810062G17Rik, Spink10,
Fbxo38, Lmtk2, Ntmt1, Gm527, Exosc2, Rnf139, Pbx3, Kif3a, Cdc5l, Nol11, Dhx35, Cep55, Max, E2f7, Ctnnb1, Sesn2, Tfrc, Calm3, Kifc5b, Trim65, Arln, Wdr89, Shmt1, Cdkl2, Fam53a,
Fahd2a, Zfp637, Gabpb1, Birc2, Get4, Nfyb, Ccno, Bloc1s2, Snapc4, Inpp4a, Ube2g1, Smc2, Dcaf10, Gclm, Mrpl11, N4bp2, Mff, Gipr, Wbp1l, Mideas, Hs6st1, Atxn7, Rbbp5, Rexo4, Cxxc1

Factor: Tbx5 (T-box 5)
